essential tremor 6
Rattus norvegicus, Rat Genome Database disease ontology annotations

An essential tremor that is characterized by adult-onset kinetic and/or postural tremor usually affecting the upper limbs and that has material basis in heterozygous trinucleotide GGC repeat expansion in the 5-prime untranslated region of the NOTCH2NLC gene on chromosome 1q21.

Identifier: DOID:0081295
Synonyms: ETM6; hereditary essential tremor 6
Parent terms: is a autosomal dominant disease; is a essential tremor
Evidence codes: ISO sequence orthology

Genes annotated directly (2):
- Kdm6a (lysine demethylase 6A): ISO from ClinVar
- Scn4a (sodium voltage-gated channel alpha subunit 4): ISO from ClinVar PMID:28492532
